# CXCL8

Organism: Homo sapiens
Source: miEAA, miRTarBase mature

microRNAs (36):
hsa-let-7a-5p, hsa-let-7b-5p, hsa-let-7c-5p, hsa-let-7d-5p, hsa-let-7e-5p, hsa-let-7f-5p, hsa-let-7g-5p, hsa-let-7i-5p, hsa-miR-1-3p, hsa-miR-100-3p, hsa-miR-106a-5p, hsa-miR-1208, hsa-miR-124-3p, hsa-miR-1294, hsa-miR-146a-5p, hsa-miR-155-5p, hsa-miR-202-3p, hsa-miR-203a-3p, hsa-miR-204-5p, hsa-miR-23a-3p, hsa-miR-302c-3p, hsa-miR-302d-3p, hsa-miR-335-5p, hsa-miR-4316, hsa-miR-4426,
hsa-miR-4458, hsa-miR-4500, hsa-miR-4647, hsa-miR-4662b, hsa-miR-4677-3p, hsa-miR-499a-3p, hsa-miR-499b-3p, hsa-miR-520b-3p, hsa-miR-6760-3p, hsa-miR-93-5p, hsa-miR-98-5p
